GO term: voltage-gated sodium channel activity involved in AV node cell action potential
Species: Homo sapiens
Database: Gene Ontology annotations
Description: Enables the transmembrane transfer of a sodium ion by a voltage-gated channel through the plasma membrane of an AV node cardiac muscle cell contributing to the depolarization phase of an action potential. A voltage-gated channel is a channel whose open state is dependent on the voltage across the membrane in which it is embedded.
Identifier: GO:0086060
Synonyms: voltage-gated sodium channel activity involved in atrioventricular node cardiac muscle cell action potential; voltage-gated sodium channel activity involved in AV node cardiac muscle cell action potential
Parent terms: is a voltage-gated sodium channel activity involved in cardiac muscle cell action potential
Aspect: molecular function
Evidence codes: IMP mutant phenotype

Genes annotated directly (1):
- SCN5A (sodium voltage-gated channel alpha subunit 5): enables, IMP PMID:18616619
